Organism: Mus musculus
Source: miEAA, miRPathDB GO Molecular function mature

microRNAs (1):
mmu-miR-122-5p

microRNA set: G protein-coupled peptide receptor activity
